Organism: Candida albicans SC5314
Source: Gene Ontology annotations
Aspect: molecular function
Evidence codes: IBA biological aspect of ancestor; IMP mutant phenotype; NAS non-traceable author statement

Genes annotated directly (5):
- FET3: enables, IMP PMID:10517594; IBA
- FET31 (Fet31p): enables, IBA
- FET33 (putative oxidoreductase): enables, IBA
- FET34: enables, NAS PMID:15387822; IBA
- FET99 (Fet99p): enables, IBA

GO term: ferroxidase activity
Catalysis of the reaction: 4 Fe2+ + 4 H+ + O2 = 4 Fe3+ + 2 H2O.
Identifier: GO:0004322
Parent terms: is a oxidoreductase activity, acting on metal ions, oxygen as acceptor
